glycogen storage disease IV
Rattus norvegicus, Rat Genome Database disease ontology annotations

A glycogen storage disease that has material basis in homozygous or compound heterozygous mutation in the GBE1 gene, which encodes the glycogen branching enzyme, on chromosome 3p12.

Identifier: DOID:2750
Synonyms: amylopectinoses; amylopectinosis; Andersen's Disease; Andersen Disease; Brancher deficiencies; Brancher Deficiency
Parent terms: is a autosomal recessive disease; is a glycogen storage disease
Child terms with annotated genes: GSD IV, Classic Hepatic (1); GSD IV, Neuromuscular Form, Fatal Perinatal (1); GSD IV, combined hepatic and myopathic (1); Familial Cirrhosis with Deposition of Abnormal Glycogen (2)
Evidence codes: ISO sequence orthology; ISS sequence or structural similarity

Genes annotated directly (4):
- Pfkm (phosphofructokinase, muscle): ISO from CTD PMID:30792690
- Gbe1 (1,4-alpha-glucan branching enzyme 1): ISO from CTD; ISO from OMIM; ISO from ClinVar PMID:10545044; 2 more
- Gaa (alpha glucosidase): ISO from ClinVar PMID:11071489 | treatment, ISO PMID:27747161
- Rbck1 (RANBP2-type and C3HC4-type zinc finger containing 1): ISO from ClinVar
